# Chromosome UScaf935

Organism: Sus scrofa
Source: miEAA, miRBase Chromosomes precursor

microRNAs (1):
- ssc-mir-9825
